Gene list: Organophosphorus Compounds
Species: Homo sapiens
Database: Harmonizome dataset CTD Gene-Chemical Interactions
Link: http://ctdbase.org/detail.go?type=chem&acc=D009943
Set type: chemical
Association: gene-chemical associations by manual literature curation
Measurement: association by literature curation

Genes (13):
ACHE, ARG2, BAX, BCHE, BCL2, CASP9, CPE, CYCS, CYP1A2, CYP2C19, CYP3A4, ODC1, PON1
